# NEDD9

Organism: Homo sapiens
Source: miEAA, miRTarBase mature

microRNAs (26):
hsa-miR-642a-5p hsa-miR-30c-5p hsa-miR-6835-5p hsa-miR-218-5p hsa-miR-6842-5p hsa-miR-29a-3p hsa-miR-6871-3p hsa-miR-3912-3p hsa-miR-6756-3p hsa-miR-7110-5p hsa-miR-5682 hsa-miR-3609 hsa-miR-6752-5p hsa-miR-4506 hsa-miR-520g-3p hsa-miR-3127-3p hsa-miR-6803-5p hsa-miR-6751-5p hsa-miR-5702 hsa-miR-145-5p hsa-miR-29c-3p hsa-miR-548ah-5p hsa-miR-18a-5p hsa-miR-520h hsa-miR-29b-3p
hsa-miR-4477a
